# regulation of actin cytoskeleton organization (GO:0032956)

Organism: Caenorhabditis elegans
Source: WormEnrichr library GO Biological Process GeneRIF Predicted zscore
Set type: genes predicted for the term from their co-expression with genes already linked to it

Genes (200):
cya-1, crb-1, ZK484.3, gei-8, ced-9, C35E7.5, pop-1, ced-11, mbk-2, hlh-2, toca-1, afd-1, clec-78, ptrn-1, cec-8, T23C6.4, alg-2, chd-3, ten-1, taf-3, lin-66, pbrm-1, dcp-66, F52G3.1, C52B9.8,
sec-16A.2, bet-2, sop-2, chd-7, ani-1, spat-3, pis-1, atg-2, baz-2, ldb-1, let-418, set-19, atf-6, egl-27, lam-2, hpk-1, dip-2, elks-1, tlk-1, mig-10, swsn-7, T26C12.3, panl-3, tam-1, Y75B8A.6,
csk-1, his-72, mig-38, src-1, mcd-1, sam-10, C06B8.7, set-26, cdl-1, pqe-1, arf-1, bed-2, ifa-3, ssl-1, din-1, cam-1, mab-20, cul-2, ham-3, F48F7.6, unc-34, F52D10.2, mel-11, sup-26, wnk-1,
R09E10.5, ZK1053.4, F14B4.1, sli-1, EEED8.15, let-413, abl-1, bath-9, pkn-1, htz-1, ddr-2, sur-2, F08G2.7, ajm-1, epg-7, dpff-1, cdc-25.2, egl-46, lgl-1, pqn-39, hcp-6, nrde-3, dex-1, F44F1.6, sex-1,
smc-3, swsn-1, nono-1, tres-1, dpy-27, dhhc-1, cst-1, mec-8, rho-1, cec-5, gei-4, lam-3, igcm-3, atf-2, ceh-58, osg-1, fbxc-51, Y71A12B.18, chdp-1, dpy-28, sax-3, ceh-20, emb-5, sup-37, attf-2,
syd-2, F59C12.3, nrd-1, skr-21, C43H6.4, dpy-21, hbl-1, R02D5.1, dlg-1, F54D5.5, unc-84, ebax-1, hel-1, cdh-4, dlgr-1, ceh-86, pqn-15, F33E2.5, dpy-22, F47G4.4, efn-4, gex-2, asd-1, cnt-2, citk-1,
adr-1, pat-9, ain-2, cht-1, F53B3.5, capg-1, spc-1, hrpa-1, xpo-1, mbk-1, ntl-2.1, rsp-8, pqn-65, rsp-2, ccr-4, let-711, hmg-1.2, ubc-3, tsct-2, T09B4.5, sor-1, cbp-1, F31A3.5, ama-1, hmg-11,
syg-2, lron-11, swsn-4, F46H5.4, hrpr-1, sdc-1, F33H2.3, eya-1, coh-1, pix-1, fust-1, inx-3, dgn-1, grdn-1, top-2, let-526, snrp-200, pqn-41, cfz-2, jmjd-2, set-16, sdn-1, mep-1, pola-1, hmp-1
